# acute inflammatory response to antigenic stimulus

Organism: Mus musculus
Source: miEAA, miRPathDB GO Biological process mature

microRNAs (6):
- mmu-miR-148a-3p
- mmu-miR-148b-3p
- mmu-miR-152-3p
- mmu-miR-1960
- mmu-miR-378a-3p
- mmu-miR-509-5p
